Organism: Homo sapiens
Source: Harmonizome dataset Pathway Commons Protein-Protein Interactions
Set type: interacting protein
Association: protein-protein associations from low-throughput or high-throughput protein-protein interaction data
Measurement: association by data aggregation

Genes (87):
- AASDHPPT (aminoadipate-semialdehyde dehydrogenase-phosphopantetheinyl transferase)
- AHCYL2 (adenosylhomocysteinase like 2)
- AKAP11 (A-kinase anchoring protein 11)
- ALKBH2 (alkB homolog 2, alpha-ketoglutarate dependent dioxygenase)
- ANKRD17 (ankyrin repeat domain 17)
- ATG7 (autophagy related 7)
- ATP13A2 (ATPase cation transporting 13A2)
- C11orf58 (chromosome 11 open reading frame 58)
- CCDC57 (coiled-coil domain containing 57)
- CHEK1 (checkpoint kinase 1)
- CLK3 (CDC like kinase 3)
- CNN3 (calponin 3)
- CSNK2A1 (casein kinase 2 alpha 1)
- CSNK2B (casein kinase 2 beta)
- CTTN (cortactin)
- CWC15 (CWC15 spliceosome associated protein)
- DDX24 (DEAD-box helicase 24)
- DEPDC7 (DEP domain containing 7)
- DMWD (DM1 locus, WD repeat containing)
- DNAJC9 (DnaJ heat shock protein family (Hsp40) member C9)
- ELAVL1 (ELAV like RNA binding protein 1)
- EPB41L3 (erythrocyte membrane protein band 4.1 like 3)
- FARSB (phenylalanyl-tRNA synthetase subunit beta)
- FTO (FTO alpha-ketoglutarate dependent dioxygenase)
- GFM1 (G elongation factor mitochondrial 1)
- GFM2 (GTP dependent ribosome recycling factor mitochondrial GFM2)
- GNPAT (glyceronephosphate O-acyltransferase)
- GPATCH4 (G-patch domain containing 4 (gene/pseudogene))
- GPHN (gephyrin)
- GPN3 (GPN-loop GTPase 3)
- GYS1 (glycogen synthase 1)
- HCFC1 (host cell factor C1)
- HOXB9 (homeobox B9)
- HOXC9 (homeobox C9)
- HSFX1 (heat shock transcription factor family, X-linked 1)
- IARS2 (isoleucyl-tRNA synthetase 2, mitochondrial)
- LARP7 (La ribonucleoprotein 7, transcriptional regulator)
- LMNA (lamin A/C)
- LRRC1 (leucine rich repeat containing 1)
- MEPCE (methylphosphate capping enzyme)
- MICU1 (mitochondrial calcium uptake 1)
- MRPL15 (mitochondrial ribosomal protein L15)
- MRPL41 (mitochondrial ribosomal protein L41)
- MRPL44 (mitochondrial ribosomal protein L44)
- MRPL58 (mitochondrial ribosomal protein L58)
- MRPL9 (mitochondrial ribosomal protein L9)
- MRPS11 (mitochondrial ribosomal protein S11)
- MRPS16 (mitochondrial ribosomal protein S16)
- MRPS21 (mitochondrial ribosomal protein S21)
- MRPS31 (mitochondrial ribosomal protein S31)
- NRDC (nardilysin convertase)
- NUP188 (nucleoporin 188)
- NUP93 (nucleoporin 93)
- PARK7 (Parkinsonism associated deglycase)
- PARP1 (poly(ADP-ribose) polymerase 1)
- PDCD2L (programmed cell death 2 like)
- PEX5 (peroxisomal biogenesis factor 5)
- PIN1 (peptidylprolyl cis/trans isomerase, NIMA-interacting 1)
- PLS3 (plastin 3)
- POLR2G (RNA polymerase II subunit G)
- PPM1G (protein phosphatase, Mg2+/Mn2+ dependent 1G)
- PPP2R2C (protein phosphatase 2 regulatory subunit Bgamma)
- PPP2R2D (protein phosphatase 2 regulatory subunit Bdelta)
- PRPF31 (pre-mRNA processing factor 31)
- RAD54L2 (RAD54 like 2)
- RANGAP1 (Ran GTPase activating protein 1)
- RNF138 (ring finger protein 138)
- RNH1 (ribonuclease/angiogenin inhibitor 1)
- RRBP1 (ribosome binding protein 1)
- SART1 (spliceosome associated factor 1, recruiter of U4/U6.U5 tri-snRNP)
- SCRIB (scribble planar cell polarity protein)
- SDE2 (spliceosome associated SDE2)
- SLC5A3 (solute carrier family 5 member 3)
- SLX1B (structure-specific endonuclease subunit SLX1B)
- SLX4 (SLX4 structure-specific endonuclease subunit)
- SOD2 (superoxide dismutase 2)
- SUMO2 (small ubiquitin like modifier 2)
- TBC1D4 (TBC1 domain family member 4)
- TCOF1 (treacle ribosome biogenesis factor 1)
- TK1 (thymidine kinase 1)
- TTLL12 (tubulin tyrosine ligase like 12)
- UBA5 (ubiquitin like modifier activating enzyme 5)
- UBC (ubiquitin C)
- UBE2O (ubiquitin conjugating enzyme E2 O)
- UBR5 (ubiquitin protein ligase E3 component n-recognin 5)
- VCAN (versican)
- ZNF282 (zinc finger protein 282)

Gene list: FAM192A
family with sequence similarity 192, member A.  (NCBI Entrez Gene Database, 80011)
Link: http://www.ncbi.nlm.nih.gov/gene/80011
